DisGeNET Gene-Disease Associations
Organism: Homo sapiens
Source: Harmonizome
Gene-disease associations sourced from curated repositories, GWAS catalogues, animal models and the scientific literature

FTL (L-Ferritin Deficiency)
ABL1, CD6, ETV6, GATA1, RUNX1, STYK1 (Tetrasomy 21)
SIX1, SIX2 (Craniofacial Deformity)
CEBPE, CRIP1, CRIP2, CSRP1, CSRP2, TP53 (Confluent And Reticulate Papillomatosis)
EEF2 (Pineal Gland Dysfunction)
CDKN2A, EPCAM, INS, MEN1, MRC1, SST (Malignant Pancreatic Insulinoma)
TPO (Thyroid Cold Nodule)
KDR, LMNA, PDGFRA (Metastatic Soft Tissue Sarcoma)
B3GAT3 (Instability Of Atlantooccipital Joint)
CXCR4, FRAS1 (Abnormality Of The Small Intestine; An abnormality of the small intestine. (Human Phenotype Ontology, HP_0002244))
CAPN3, DNMT3B, DUX4, SMCHD1 (Facioscapulohumeral Muscular Dystrophy 1B)
SRY (46,Xy True Hermaphroditism, Sry-Related)
FSHR, LHCGR, NOBOX, NR0B1, POMC (Peripheral Precocious Puberty)
ACAN, ELN, VCAN (Aortic Dissection Rupture)
KCNT1 (Benign Occipital Epilepsy)
TYR (Secondary Malignant Neoplasm Of Spleen)
CEP70, CSF3 (Cellulitis)
PNPLA3 (Bile Duct Stenosis)
ASPG (Acquired Hypofibrinogenemia)
ABCA1, HEATR6, HIF1A (Hamster Melanoma)
ELN, MARK3 (Pelvic Floor Disorders)
MYRF (Dysplastic Tricuspid Valve)
KMT2D (Cavernous Sinus Meningioma)
CAVIN2, MTHFR, SOD1, TNF (Diplegia)
CD4 (Okt4 Epitope Deficiency)
CXCR4 (Myelokathexis, Isolated)
ACSM3, PRL (Circadian Dysrhythmia)
ACP1, CLEC5A, EGFR, MCL1 (Brain Glioblastoma)
ATP1A2, CACNA1A, CACNA1E (Basilar-Type Migraine)
GGTLC1, JAG1, LOC102724197 (Congenital Hypoplasia Of Bile Duct)
